# phytosphingosine biosynthetic process

Organism: Homo sapiens
Source: Gene Ontology annotations
Aspect: biological process
Evidence codes: IBA biological aspect of ancestor; IDA direct assay

The chemical reactions and pathways resulting in the formation of phytosphingosine, (2S,3S,4R)-2-aminooctadecane-1,3,4-triol.

Genes annotated directly (1):
- ACER3 (alkaline ceramidase 3): involved in, IDA PMID:11356846; IDA PMID:20068046; IBA

Identifier: GO:0071602
Synonyms: phytosphingosine anabolism; phytosphingosine biosynthesis; phytosphingosine formation; phytosphingosine synthesis
Parent terms: is a phytosphingosine metabolic process; is a polyol biosynthetic process; is a sphingoid biosynthetic process
